Gene set: Dermatophytosis
Species: Homo sapiens
Database: Enrichr library PheWeb 2019
Set type: genes mapped to variants associated with a trait
Resource: http://pheweb.sph.umich.edu/

Genes (30):
- LRRC8D (leucine rich repeat containing 8 VRAC subunit D)
- MANEA (mannosidase endo-alpha)
- GPR78 (G protein-coupled receptor 78)
- ADK (adenosine kinase)
- RP11-302M6.4
- CRIM1 (cysteine rich transmembrane BMP regulator 1)
- ZKSCAN5 (zinc finger with KRAB and SCAN domains 5)
- KLHL42 (kelch like family member 42)
- ZBTB7C (zinc finger and BTB domain containing 7C)
- TAL2 (TAL bHLH transcription factor 2)
- APC (APC regulator of Wnt signaling pathway)
- ID2 (inhibitor of DNA binding 2)
- HMHB1 (histocompatibility minor HB-1)
- IL1RAPL2 (interleukin 1 receptor accessory protein like 2)
- FMR1NB (FMR1 neighbor)
- ARAP2 (ArfGAP with RhoGAP domain, ankyrin repeat and PH domain 2)
- FSIP2 (fibrous sheath interacting protein 2)
- ROBO2 (roundabout guidance receptor 2)
- STARD8 (StAR related lipid transfer domain containing 8)
- OR5M11 (olfactory receptor family 5 subfamily M member 11)
- OTOP1 (otopetrin 1)
- SPOCK1 (SPARC (osteonectin), cwcv and kazal like domains proteoglycan 1)
- DLGAP2 (DLG associated protein 2)
- OR9G1 (olfactory receptor family 9 subfamily G member 1)
- POU6F2 (POU class 6 homeobox 2)
- IL4R (interleukin 4 receptor)
- FRG2C (FSHD region gene 2 family member C)
- PLCL2 (phospholipase C like 2)
- SBF2 (SET binding factor 2)
- CTD-2203A3.1
